Organism: Homo sapiens
Source: ChEA3 tissue library, pancreas
Content: genes co-expressed with the factor in samples of this tissue

Co-expressed genes (300):
P2RX3, ARK2C, RP11-324H7.1, RP11-1074O12.1, SLC35F1, CTD-2542C24.14, C10orf67, PLA2G4E, DSTNP1, AC002429.5, STMN4, KCNN1, FOXB1, TEDDM1, ZNF541, CTD-3105H18.14, RP11-526D8.7, ZNF209P, BPIFB2, GOLGA6B, CDC20B, RP11-1109M24.12, SLC6A5, RND2, SLC6A13,
AC009091.1, CES5A, CFAP47, PRR13P4, GH2, CHRNA1, RGSL1, LRRC4C, RP11-106M3.5, HTR4, SLC25A6P2, MSI1, RBP3, SLCO6A1, AADACL3, RP11-123C21.2, RP11-21I4.2, GABRR1, OR56A7P, OR10R3P, MTCO1P4, RP11-467I20.5, FBP2, RP11-222O23.1, NMD3P2,
RP13-539F13.2, AC068287.1, MARK2P15, SPATA31C2, KRTAP19-9P, RP1-276J11.3, YBX1P7, RP11-407P15.1, LA16C-306E5.1, RP11-571I18.2, USP9YP26, RP11-561O4.1, RPS15AP5, RP11-203I2.2, NIFKP1, VN2R3P, CTD-3145H4.1, RP11-19P22.6, IGHVII-74-1, BRWD1P2, TMT1AP1, RP11-137P24.5, MMP27, OR1P1, OR4C12,
GOLGA8IP, CTBP2P1, RP11-266I3.8, CST8, CNTN2, RP11-644F5.17, OR4A16, XXBAC-BPG34I8.3, TARDBPP1, RP11-365O16.1, SLC9B1P3, OR5BS1, RP11-1006G14.5, OR4C50P, OR9N1P, OR51G1, OR9R1P, DEFB105A, ART1, RP4-560B9.6, AF238380.8, RP11-143H17.1, NF1P7, RP11-822E23.3, WI2-89927D4.1,
BOLA3P4, UBE3AP2, GAPDHP45, IGLVIVOR22-2, CTF2P, ACTR3BP4, RP11-646J21.7, RP11-390P2.2, AC066692.3, PABPC1P7, ELAVL3, PHF21B, TMPOP1, IGBP1P4, RP11-96K14.1, RP11-64K12.1, BNIP3P32, RPS3AP33, ANP32BP2, RP5-1155K23.4, CAB39P1, RP11-162A12.3, RP11-526I8.2, CDH7, RPL32P9,
MYL1, RP11-686D22.6, IFIT6P, DUX4L35, RPL30P13, PHF24, SPINK6, RPL23AP12, AC010878.3, RP1-228P16.7, SCGB1D5P, BPIFB9P, RP5-930J4.5, RPL21P3, DBIL5P2, EEF1A1P2, RP11-119H12.3, PPIHP1, RP3-415N12.1, RP11-111F5.6, CHRFAM7A, RPL21P54, BNIP3P40, RP11-637O19.3, RP11-1109M24.7,
RP11-65B23.3, CLCA3P, AC243756.1, PRKCG, XBP1P1, CCER1, RP11-694O4.1, RP11-358L22.2, RP11-1099M24.8, TMEM89, RP11-72B4.2, HSPD1P10, RP11-578F21.6, RP11-123C21.1, LRRC55, GJC3, CRIP3, HMGB3P20, GPR25, RP11-29O13.1, RP11-606M12.1, TSPYL6, ZP2, OR9Q1, RP11-677O4.4,
AC108039.3, GALNTL5, SLC35G5, AGGF1P8, CTD-2522E6.4, GRK7, KASH5, AC055876.1, RPL21P44, IQSEC3P1, RARRES2P11, RP11-331H13.1, CAMK2A, FOXG1, RP11-447H19.1, TOP3BP1, DUX4L37, ANKRD30B, RTP1, KRT8P30, HMGN2P34, MARK2P4, THUMPD1P1, RP11-370B6.1, SLC23A1,
SIAH3, CXADRP3, SEPTIN14P4, RP11-810D13.1, GOLGA6C, NEUROD4, RP11-351I24.3, RSPH4A, ESRRB, TPK1, HES5, SEPTIN14, LL0XNC01-240C2.1, COL19A1, MPPED1, LLFOS-48D6.2, COX7B2, ZG16, SUMO1P4, RP11-386I23.1, UPF3AP1, TIMM8AP1, SEC14L3, CTC-412M14.5, FAR2P1,
SLC5A5, RP11-753C18.8, AP000619.5, BNIP3P41, PCDHGB9P, SLC22A8, ASIC4, ZNF603P, TFAP2B, MTND5P35, FAM181A, RP11-6B6.3, AC138517.4, ANO4, DNAJB1P1, RP11-389C8.1, CTSLP8, RFX4, DPYSL5, RP11-745A24.1, TATDN1P1, TEX29, ATP8A2P3, CTSLP2, RP11-578F21.10,
CTB-152G17.5, CIMIP5, PXYLP1, ACRV1, RFX2, OCA2, SDK2, SOX3, CALN1, MEIOC, SPATA17, CLEC6A, TRIM43B, SYCP2L, GOLGA2P9, RAD21L1, HSPA8P15, DYDC2, C1orf105, DBX1, SRRM4, HMGB1P14, PTGIR, NANOGP1, NPM1P49,
C11orf91, RP11-473P24.2, UNCX, RP11-343C2.7, RPL23AP64, MEMO1P1, PLD5, RP11-885B4.2, SLC60A2P1, SLC5A8, ZNF44, AC138517.6, PABPC1P10, SSUH2, LGI1, PGPEP1L, TGM4, CORIN, RP11-479A21.1, CORT, RUNDC3B, C1GALT1P3, AC010886.2, CCDC148, GPM6B

Transcription factor: ZIC1 (Zic family zinc finger 1)
